centrosome duplication
Mus musculus, Gene Ontology annotations

The replication of a centrosome, a structure comprised of a pair of centrioles and peri-centriolar material from which a microtubule spindle apparatus is organized.

Identifier: GO:0051298
Synonyms: centrosome replication
Parent terms: is a cell cycle process; part of centrosome cycle
Child terms with annotated genes: centriole replication (27)
Aspect: biological process
Evidence codes: IBA biological aspect of ancestor; IEA electronic annotation; IMP mutant phenotype; ISO sequence orthology; ISS sequence or structural similarity; TAS traceable author statement

Genes annotated directly (15):
- Brca1 (breast cancer 1, early onset): involved in, TAS PMID:10855792
- Brsk1 (BR serine/threonine kinase 1): involved in, IMP PMID:19648910
- Ccp110 (centriolar coiled coil protein 110): involved in, IEA; ISS; ISO
- Cep192 (centrosomal protein 192): involved in, IEA
- Cep63 (centrosomal protein 63): acts upstream of or within, IMP (occurs in neural stem cell; occurs in cerebral cortex) PMID:26158450
- Chordc1 (cysteine and histidine rich domain containing 1): involved in, IBA
- Ckap5 (cytoskeleton associated protein 5): involved in, IBA
- Cpap (centrosome assembly and centriole elongation protein): acts upstream of or within, IMP PMID:23213448
- Itgb1bp2 (integrin beta 1 binding protein 2): involved in, IBA
- Ndc80 (NDC80 kinetochore complex component): acts upstream of or within, ISO PMID:18940925
- Nde1 (nudE neurodevelopment protein 1): involved in, IMP PMID:15473967
- Rock2 (Rho-associated coiled-coil containing protein kinase 2): involved in, ISO
- Sac3d1 (SAC3 domain containing 1): acts upstream of or within, IMP PMID:15322101 | involved in, IBA
- Stil (Scl/Tal1 interrupting locus): acts upstream of or within, IMP PMID:22349705; ISO PMID:22349705
- Usp33 (ubiquitin specific peptidase 33): involved in, ISS; IEA; ISO

Genes annotated directly: involved in, IEA; ISO (4):
- Cep152 (centrosomal protein 152)
- Brca2 (breast cancer 2, early onset)
- Arhgef10 (Rho guanine nucleotide exchange factor 10)
- Sass6 (SAS-6 centriolar assembly protein)

Further genes annotated to more specific terms (21):
- 4933427D14Rik (RIKEN cDNA 4933427D14 gene)
- C2cd3 (C2 calcium-dependent domain containing 3)
- Ccdc57 (coiled-coil domain containing 57)
- Cdk2 (cyclin dependent kinase 2)
- Cdk5rap2 (CDK5 regulatory subunit associated protein 2)
- Cep135 (centrosomal protein 135)
- Cep295 (centrosomal protein 295)
- Cep44 (centrosomal protein 44)
- Cep72 (centrosomal protein 72)
- Cep85 (centrosomal protein 85)
- Cetn1 (centrin 1)
- Cetn2 (centrin 2)
- Cetn4 (centrin 4)
- Cntrob (centrobin, centrosomal BRCA2 interacting protein)
- Deup1 (deuterosome assembly protein 1)
- Plk4 (polo like kinase 4)
- Poc1b (POC1 centriolar protein B)
- Poc5 (POC5 centriolar protein)
- Rttn (rotatin)
- Wdr62 (WD repeat domain 62)
- Wdr90 (WD repeat domain 90)
